Gene class: Brain expression cluster 27: Non-specific - Mixed function
Species: Homo sapiens
Database: Human Protein Atlas

Genes (382):
HMBS, WDR83OS, ALYREF, C19orf53, PSMB6, UFD1, KPNA3, MRPS34, NDUFA11, YIF1B, IMPDH2, SMIM14, CIAO2B, SH3BGRL, LAMTOR4, STAT2, TRMT2A, CAP1, HAX1, TMEM126B, TXN, ATP2A2, WASHC3, POP4, UBE2Q2,
AGGF1, MRPS23, DDX49, IRF3, PSMD10, ARPC4, OXLD1, PSMA4, TKFC, GPS1, COPS9, METTL5, EIF5A, AAMP, JMJD4, SGCD, EIF3B, MRPL23, CLTA, IFI27L2, BNIP3, DRG2, OAZ2, SACM1L, ERAL1,
PRDX1, ENSG00000288684, CCDC167, C1orf122, CD2BP2, AZIN1, EMC4, SPCS3, BRI3, MED8, ASCL2, WDR81, ARL2, MRPS18B, VPS26C, MRPS12, PSMB4, UBE2A, SGTA, MANBAL, CHMP2A, COX5B, RCAN1, PFN1, DSTN,
UQCRQ, MRPL55, GABARAPL2, SH3BGRL3, TPD52L2, BACC1, PIR, NUBPL, PUSL1, PABPC5, GATB, VPS33B, LIPT2, PEX19, CRYL1, ELAC2, SF3B5, PEX16, RPAIN, PPP1CA, TRAPPC13, TSSC4, EIF4H, SCFD2, NDUFAF3,
BAD, CFAP410, MIF, RNF14, LTAP1, POLR2A, PLA2G12A, PFDN2, DHX37, TEN1, MDP1, PSMB5, NICOL1, UBQLN1, MIEN1, COPE, RBM42, ABHD16B, SCOC, TBC1D10B, TIMM17B, DNAJA3, ACTR6, PPIF, NRDC,
POMGNT1, PRMT1, TMEM18, RAB10, COPA, DCTPP1, NADK, SELENOW, LRRC41, COQ10B, MKRN2, UPF1, SLC25A32, TIMP2, NDUFS4, EXOC3, PSMC3, PHPT1, BLOC1S5, ZNHIT1, SOD1, SAMD8, DAXX, GLG1, RENBP,
DPY19L1, RDH11, CUEDC2, HEBP1, SCAND1, SAPCD2, POMP, ENSG00000250264, HDHD5, OAT, MCOLN1, SMAD2, CAV2, PDCD6, JOSD2, HSCB, SNX17, HSF2BP, HINT1, HACL2, PGLS, PHYHIPL, MRPL51, RMDN3, ARMCX3,
ALKBH5, TMED7, ERVK3-1, CIAO1, ENSG00000284776, SNAPIN, GABARAP, RTCB, HTRA2, SPAG7, TUG1, AHCY, ATOX1, TDRD7, NUDT16L1, GBA1, GTF3A, CAPZB, MAPRE1, ARMC10, TXNL4A, VPS37C, CSDE1, CCDC86, MRPL9,
RNF181, INTS5, BLOC1S1, SLC61A1, ABCB6, FAM47E-STBD1, DUS4L-BCAP29, COG4, TIMMDC1, COPS5, HSP90AB1, PRAF2, BRAT1, SYT11, MAPKAP1, SMIM10L1, PSMD14, TEX264, TMC1, ENSG00000256514, ENSG00000256591, PES1, TMEM161A, ENSG00000249773, DNAAF9,
ZNF710, ECH1, APEX2, NAIF1, HES4, TIMM10, RPAP1, KIAA2013, CTTN, RXRB, FTL, ITGAV, RETREG2, TXNDC9, DDT, PEBP1, ANAPC11, ARFRP1, EIF1AY, PGRMC1, ZNF511, GRPEL1, BLOC1S2, PRPF31, SEC11C,
RAB5B, GADD45A, KIAA0232, SERAC1, MVB12A, WDR18, C19orf25, ZDHHC14, RFNG, ACTG1, EMC8, TMEM42, ELOB, ENSG00000272772, EIF5, EMC10, COMMD9, OVCA2, SURF1, SRPRB, NCSTN, VBP1, CYB5D2, NSMAF, NRAS,
NDST1, SEMA3D, GORASP2, GNPTG, TPGS1, RRAGA, COPG1, NCOA4, FLAD1, GORASP1, TIMM44, SHMT2, AIRIM, MPV17, DDX56, STC2, NME3, ADCK2, PIGC, RPS6KA2, PEA15, XPO6, RPL36A-HNRNPH2, RRAGC, PEPD,
ETFB, PFKL, AKIRIN1, APP, PRKAR1A, CMC4, NDUFS7, RPP21, C6orf89, VAMP7, DIMT1, SAP18, LSM7, ACSL4, BTBD1, BYSL, FICD, BRMS1, SPCS2, BACE2, SERINC1, PSMC6, TOX3, ENSG00000291313, NPRL2,
NHP2, RAB4B, PSMD6, CHST2, ACTB, PSMB7, BOLA1, SLC25A21, NUDT2, RCC1L, DPH3, IFRD2, ANTKMT, IFNAR1, SNRPD2, PSMA7, MOGS, ZFYVE21, PSMD13, TUSC1, TMEM126A, PSMC4, SNX19, SMIM7, EXOSC5,
MIIP, NENF, DDB1, PTOV1, GSTO1, THAP11, RAB5A, RBM18, INTS15, NUTF2, TMEM203, PYURF, RMND5B, CAB39, SSR3, PIGY, PIGT, ATP6V0B, G6PD, NAXD, ARHGDIA, MPV17L2, GAPDH, NAA38, SMN2,
TINF2, TRAPPC2L, NDUFB6, DNAJC8, TSPAN14, HIGD1A, STX12
